Transcription factor: SPI1 (Spi-1 proto-oncogene) (part 5 of 5)
Species: Homo sapiens
Database: TFLink, small- and large-scale evidence

Targets, continued:
SDC1, OTUD4, CD276, PRKCZ, ENOSF1, MRM3, DPP9, RAI14, P3H3, TRBV6-8, PLEKHG7, CCDC9, SCRIB, ACAD8, SDCBP, ATOX1, TRIM37, TAS2R1, COX11, TRBV5-4, PRP4K, RGS14, ZNF557, TXNRD1, SHISAL2B,
DUSP1, WDFY4, ENO4, C1orf210, TNK1, TRIM4, KLK13, FOLR3, RHOBTB1, PRDX5, TRPC1, ITGA2B, EHD2, ARL6IP6, DHRSX, ZFP36L2, SMIM7, MAP3K1, MAP6, SIRT5, NRIP1, PRELID1, EDARADD, GIMAP1, TMEM178A,
TRAV2, CEACAM3, CARHSP1, GPX4, DCAF6, WFDC10B, KLHDC2, GRB2, COL8A2, TTC36, CCDC57, CCM2, DSCR4, RTL10, TREM2, MOCS3, LGALS4, LAG3, IL10RB, BRCA2, SOBP, AHRR, EMG1, PARP14, VIPAS39,
GRM1, EMX2, KAZN, RBFOX3, MATK, FSD1, TMEM38B, PTH2R, TMEM41B, LMTK2, SUCO, CCER2, TEX2, SNX15, RAMAC, TEKT5, RESP18, MYLK4, NUP42, TMEM52B, LIMS2, CRYBA2, CMC2, NOD2, ABT1,
MAZ, DUSP4, CSF1R, ATRX, COXFA4L2, TAL2, COPZ2, SIMC1, APOBEC2, NTAQ1, APLP2, ANKRD31, GFER, FOXS1, CD300LF, RSKR, CCNC, ATE1, CCR1, JAKMIP2, CYP3A5, CLIC5, SEZ6, TBX6, RNF121,
FAM24B, NCAN, FIBCD1, SPDYC, RHOXF1, TRMT10C, NSUN7, KRTAP5-10, FAF1, TEKT3, CDADC1, CSKMT, IQCF3, RPL41, VHL, LSM11, ISX, ADAMTSL2, CIMIP4, CYB5D1, ROBO1, SH2D4B, RBM5, NDUFAF2, RAG2,
MROH1, EPAS1, LRGUK, SCAF8, PRKAG3, AKT1, FZD2, CPA6, MAN2A2, SMC1A, STX3, GOLGA7B, ZNF572, JPH4, HEMK2, NDUFC2, NPB, SEMA3G, HELQ, ATP6AP2, KRT1, CPXM1, RAB4B, PDGFA, GEMIN7,
NEK2, ENPP3, RTL5, TMEM209, MIMS2, UQCRFS1, TSC22D3, BUD13, DNAJB1, CKAP2, MPP3, KIF9, CRTAM, ACSL1, DUSP28, SRSF8, ATP5MF-PTCD1, GPR4, NME6, RBM38, PLA2G2A, GATAD1, CREB5, FAM169A, FNBP1L,
POU4F1, ZNF428, SPCS1, PRRT1, TFAP2A, TRAJ45, RSL24D1, SPR, SUN1, PRDM4, MTNAP1, ZNF528, ATP5MGL, OSBPL1A, VAMP7, TLK2, VMP1, TLX1, SUZ12, RAB1B, PRMT2IP, SIRPG, PLAAT1, APOO, HOXA3,
SIGLEC14, MRPS18B, PCP4, ALDH1B1, DDX17, SIN3A, LTO1, CSNK1D, FAM3A, POMGNT1, TRPC7, XPO4, CHN2, SMIM22, SEMA4C, HS6ST1, LIPI, TMEM100, TUT7, PHGDH, SEC13, UBE2V2, VPS72, MKRN3, MID2,
PAQR5, PRPF18, NIBAN1, SF3A1, KRT85, COMT, KMT2D, MDGA1, DACT1, PSME3, KIF26A, PITPNC1, ADI1, UBE2F, THOC5, MOBP, STX2, PKIB, NR2F1, NOAZFP, GHITM, PCDH17, MATN2, RER1, CD3E,
OSCP1, SLAMF7, ANO6, TRPV2, BEST4, ANGPTL3, TEKT1, SNUPN, DNTTIP2, RFC1, ANAPC13, DNAAF1, VPS37D, LHB, CUL4B, FBXL16, ANK3, NELL2, MYL9, ANXA2R, SGCZ, OR7G3, SCYGR6, ARMC9, LRP12,
TFAP2C, ASCC2, HCST, RBM14, DSTN, RTL8B, LRPAP1, NBN, NDUFA9, ZNF616, OR8D1, NPEPL1, ANKS6, FTHL17, SCAMP3, SGMS1, NLN, EML4, CTCFL, CEP250, LMF2, ZNF800, F3, FXR2, DBNDD2,
DET1, PPP1CA, TAOK3, ARPC2, TMEM223, PARP15, ICAM4, LDLRAD3, SULF1, APOBEC3H, ALDH1A1, ARGLU1, ERRFI1, C8orf58, IGKV1OR2-108, RAD21, HLA-DPA1, SNAPC5, ZNHIT6, KATNA1, HSPB1, CDKN2A, GORASP1, CLEC4C, NTAN1,
PLAUR, HYCC2, ADGRF1, ZCCHC9, TEC, COL4A4, SNCAIP, NUDT5, SIGLEC15, PTPN4, FOXP4, PTPRH, LMLN, ARV1, FAN1, ICOS, MYD88, BACH2, CLCF1, LAS1L, MMP24OS, KATNAL2, VSIG10L2, CRPPA, THSD7A,
KDM8, OPLAH, PEDS1-UBE2V1, EXOSC6, GPX7, CLCNKA, TLR8, TTC6, ZDHHC7, WNK1, SLC30A9, TSHZ2, ROR2, RIOX1, LUZP1, ANKRD6, RNFT1, NTN3, PHKB, GLO1, UQCRC2, GFPT1, TNNI3, PHGR1, SMARCA5,
C19orf84, NTRK3, RPUSD4, GARNL3, SNX11, HSD17B12, SAXO2, TMEM50B, TRPV1, ANKAR, H2BC4, CES4A, PGRMC1, ZYX, LYST, KCTD6, TSPAN3, RNASEK, TRMT44, CYREN, CT45A10, ACAN, DLST, PPP4C, GATA4,
TADA2B, FOXD4, APAF1, HIP1R, LOXL3, FGF22, METTL23, CA6, TMT1B, PPP4R4, CYP2U1, EEF1AKMT2, ALKBH8, KCTD10, FAABTP, NEU1, LIAT1, TPO, ORMDL1, NAA20, KIF5B, FGF13, HTR1A, LIME1, IGKV3-11,
BSDC1, SH2D1B, ZNF513, PGM1, CISD1, SLC38A9, TRHDE, PRPF31, PLEKHG4, NAPRT, RBMS1, CACNB3, EIF4H, VPS54, RAB43, FMO2, ST14, CLDN14, ABHD8, PLPP5, OBI1, CENPC, TPM4, ACTA2, TMED7,
ZKSCAN8, ZNF605, KLRC3, DTX1, CA3, ITSN1, PTPN20, SLC16A10, FANCG, CACNA1C, TMEM177, UBQLN1, EXD1, PANO1, NDUFS3, MED12L, SPTAN1, LRRC37A3, NCOA2, PRSS27, CCAR2, TRBV25-1, DCUN1D1, NCAPG2, SLC38A2,
CES1, HHLA2, PCGF5, JPT1, TFAP4, ISY1, GYPC, LHX1, TULP4, SNX14, PGLYRP1, NDP, IGKV2D-40, ZMYM6, ACTG1, SLC46A1, PLPP6, MAPK14, CACNA1A, TWSG1, SMARCB1, HECTD1, MAPK8, IFI30, MAMLD1,
SLC4A1AP, TMEM109, SEZ6L2, APCDD1L, NEDD8-MDP1, RNF40, KLHL28, CRCP, CERS5, NOL3, CKAP4, ZBTB33, RAB15, MXRA7, NOP9, STK36, SGK3, ARL15, NIT2, GDI2, USPL1, PCDH8, ELOA2, C20orf144, MOV10,
DCLK2, ALYREF, MBOAT2, CACNG1, LHX9, ARHGAP17, PPIG, ELMO1, VENTX, ZNF362, PARD6G, GYPB, ZNF492, DNALI1, CDC42EP4, MPC2, ITIH1, C1orf94, GAS7, PIP4K2B, REST, SPAG6, NUP188, CDK2AP2, ZNF449,
ZNF17, ZFY, FNDC3A, AP3B2, RHCE, HTR3A, CYFIP1, TMEM150B, WASHC2C, OR10G7, MAP7D2, XAF1, GIPR, ADIPOR2, TMEM237, TCF24, TNFRSF21, CCDC50, WDR59, CEP57L1, IL27RA, GMCL1, ATP5ME, RELT, GLIPR1L1,
USP24, FZD3, TNPO1, RPS3, FAXC, PBX4, FAM219A, GCFC2, GLS2, CAPN15, PDGFRL, LEO1, TAF1, AIF1L, HPGDS, SMAD3, HYI, ISCU, CTSD, COA5, CMTM2, CLEC1A, PIGO, SP9, HP1BP3,
NSMF, NGEF, ITGB1BP1, CCL15, NKX6-2, MKS1, KCNS3, GP1BB, APOA5, RAPGEF1, CENPM, MAGEE1, HIGD2B, SPTBN4, GPBP1L1, TACR1, SMDT1, MGME1, ZNF420, KIF19, CRLF1, BNC1, DOK5, TPRKB, DCAF11,
MSRA, LRRC37A, GPR12, NOLC1, PIK3CD, VEPH1, KCNK4, OR9G1, STMP1, CCDC184, SERINC4, HMG20A, TUT1, HOXC4, TRGV3, PCDHA13, SMC1B, GJB7, KIAA1614, ZNF350, CCDC159, NMRK2, CDKL3, H2BC26, PDE3A,
TMEM128, CPN2, CDC50A, FAM8A1, IL1B, BCAT2, PMIS2, ANKRD30A, ONECUT3, CEP126, CMTM5, SRPK3, PLCXD1, POLR1B, SLC25A13, HOXD11, KCNAB3, GPR31, SCARF1, TCEAL4, NEUROD4, UQCC6, CSGALNACT2, HTATSF1, PAK2,
WDR44, GCLM, PIGQ, PNMA1, EEF1A2, TIRAP, TTI2, CITED4, LACRT, WDHD1, EMID1, YBX3, SRC, B3GNT8, IGLV3-22, TRIM41, CEP70, AXDND1, PNKD, GATA6, DOK6, NDUFB4, ZSCAN23, CBFA2T2, LEMD1,
CRB2, UBAP1, DRC1, INSRR, ADGRA2, GTPBP1, ART3, RUSC2, DENND6A, CCDC106, FAM193B, MISFA, UBE4B, ZNF221, MALT1, KIF24, LAGE3, NSDHL, RAB2B, DSG2, ZNF611, AVL9, TMPRSS6, NMB, TRAV8-4,
CHRNB1, SEC22A, GLYCTK, DLX4, CERS4, SACK1H, GABRA6, TAL1, GPM6A, TMEM234, MRPS12, HOXA13, ZNF219, C2orf76, APEX2, ZIM2, LDB3, SETD1A, STK38, FCRLB, OGDH, YDJC, ANKRD12, SAMM50, ZNF682,
DAPL1, LDLRAD2, NPHP4, SMOC1, ANKMY2, GSTA4, ETFRF1, S100Z, IFNGR2, SIRAL2, KATNAL1, NRXN1, DHX9, SCP2, PTPN22, LORICRIN, GIMAP5, YWHAG, SPSB4, SLC40A1, ZNF407, GSTM3, BCAP29, EXTL1, CPNE3,
POU6F2, BTG2, PUS7L, DPH1, PKDCC, GIT1, GNPTG, MED11, BRD2, CRYBA4, CMC4, PPTC7, R3HCC1L, ZNF728, RMC1, IMP4, ZNF516, UBTD2, CHRNA2, HSPH1, ZNF106, COX6C, TIMP2, APOBEC1, SULT1E1,
GABPA, ATP11A, NCOR1, PTPRE, H2BC5, TRAP1, MTCL2, MCPH1, ZDHHC14, NIN, PDK4, DDAH2, ADD1, ATRNL1, SNRNP70, CHRNA10, ZKSCAN3, XRCC6, DRD2, ITGA2, UBE2E3, NOP58, RPL29, CD2AP, WNT2B,
SPATA33, C5AR2, CLLU1, IGLJ3, LDAH, HS3ST2, FKBP7, SAP130, CPTP, FAM53B, FBF1, CUEDC2, MPLKIP, MDFIC, ANKRD46, NSUN6, IMPDH2, ZBTB12, ZNF319, PCYT1A, BCL9, CYP4V2, TMEM272, CSRP2, UBE3B,
ZNF33A, DUSP6, GTF2IRD1, P2RY11, C3orf36, MT1M, ATG16L1, CSNK1A1, MAML2, TRAJ10, ABCF2, PAK4, RNASE13, MICALL1, SETD9, NHS, MIS18BP1, NIM1K, PRXL2B, ATF5, RAB11B, SPMIP2, MTMR11, KRT17, TCAIM,
MAFF, ARHGAP27, APOC2, IFNG, HMGB2, ATF4, LRTOMT, RASGRF2, ATP5PF, MRPS6, APPL1, MED19, RND3, CHFR, BCO1, ARNT2, DHCR7, MFF, NAV3, UROD, OAZ3, GLG1, ZNF404, SVIL, RPS6KL1,
ARID3A, SREK1, KRABD3, MARCHF6, NLRP6, IGKV1D-43, CARNMT1, SLU7, MSANTD4, IL5, FECH, SIAE, HLA-DRB1, TTC13, ODAD2, TM2D2, NCOA1, GSX2, GPRC5B, SIRT2, GMPR, MAST3, SLC25A22, ACOT13, TCF7L1,
TBX18, PAPOLG, OSGEP, CXorf58, C6orf120, LCE1B, IGHV4-34, PRR32, CFP, KCTD14, RLIM, FUT1, WDR24, MPZL3, NUDCD1, PRG3, ATG3, OSBPL2, BTBD10, RAP2B, NUDT13, HLA-DQA1, NEK4, PSMA2, VPS37A,
TCF15, FAM184A, PAK1, TNFSF9, GATD3, OLFM3, SEC24B, IRS2, ELMO3, ZNF747, GGA2, CHRNA5, STK11IP, CSNK1G2, SKIC3, PSEN2, CBX6, OR52I2, RGSL1, ARF1, CLEC10A, ZFYVE19, PAFAH1B3, ETV1, CS,
RBM28, ETS2, PADI3, RIOK2, MDC1, RFX4, TRIO, ZFAND2A, SPPL2A, CRACR2A, CETN2, RDH12, DRC11L, HDGF, SLC51B, UBE2A, FBXO36, FRMD1, SHMT1, LAMA2, CMTM3, NGFR, CLIP4, NPEPPS, DUXB,
TRBV12-4, LILRB3, SH3D19, HEPH, WRNIP1, SLC4A11, SLC25A14, IVD, SLC5A1, IGLV4-69, PODXL, CD9, TRAJ14, POGLUT3, DUSP22, TRDV3, MAML3, HSD17B7, SLC27A2, GAL3ST4, FHL3, GRB10, LYAR, SRP72, RASGRP3,
IL5RA, MRC1, DNAJA4, SLC39A10, DLX5, HSPA6, NPHS1, ERAP1, ZNF641, PTGS2, CHCHD7, KIF3B, LILRA4, CHRND, PSMA8, TBK1, SMNDC1, TLCD1, SAMTOR, RHBDL3, RASL11A, AGAP3, AGAP1, TSPAN13, POLA1,
ERP29, LONP2, CEP135, ALG14, ELK1, CPVL, ACAD9, ZBTB18, IFRD2, IFI35, TBC1D24, ABHD3, CNNM4, TMSB15B, CBFA2T3, HSPA2, USP9X, ACTL6A, RGN, SATB1, KLHL7, CTSO, ZNF648, TACSTD2, DYNLT4,
APCDD1, NFIX, C3orf18, NUDT12, PIKFYVE, NUGGC, ABHD14B, ZNF334, SPINK14, FABP9, CCDC191, GFI1, DCTN1, SCD5, CD160, ALDH1A3, ZNF804A, TMPRSS15, H1-6, RNASET2, LIMD2, KRTAP7-1, DNAJC19, TUBA1B, C11orf42,
FOXL2, PROP1, ZBTB16, SLC39A6, MSLN, BAP18, FGF11, SPEF1, AQP11, UACA, DNAAF10, PPM1G, CD22, SSH1, RGS17, CEACAM6, FAM171B, TFEB, RAB27A, UBASH3B, LARP7, TLE4, DENND2A, FBXO41, FAM32A,
MAPK4, ZNF227, IFIH1, CUTA, DOHH, ARSJ, CHST13, SCN2A, ZNF551, H2AC14, ZXDA, TAPBP, TTLL7, ING2, FKBP9, SNRNP40, BTBD3, PUM3, CD46, KRTAP19-1, SHOC2, MC5R, NME1, FBXL5, OPRK1,
DNAJB8, CADPS2, PROX1, MUC17, SEMA6D, SACS, RAI1, ABHD5, HTT, ECHDC2, MEGF11, APOC4, FAM186B, SLFN12, SASH1, PFKFB2, GPR148, TRABD, SALL4, MARCKS, TECPR2, ETHE1, ORC4, CLPSL1, SORCS1,
UNC13A, NASP, DIS3, SUDS3, RNF10, PTPRB, BDH2, HOXD10, ZNF425, HMCN1, RPL36AL, SPO11, DNAI7, ARMCX6, IFNL1, MAP4, WNT10B, HAGHL, PI4K2A, DRC8, CXCR2, CMTR2, ETFA, TRAPPC1, CP,
ETV6, SQSTM1, ILK, ZNF462, ZBTB32, MOB3B, ZNF658, KRTCAP3, TRIM45, DNAJC24, TLR10, BAG4, RTP3, CFAP97D1, HMGA2, ISLR2, SPAG16, GSDMB, RGS10, ADAMTS2, BACH1, ADH6, INTS14, LOC441493, DHRS4L2,
ADARB2, RAB4A, TBC1D1, ARHGEF38, COQ7, ST13, ZFP92, LDHD, PLAAT2, SERPINB2, PDE8A, EMCN, EDF1, HYKK, ZNF503, CPLX2, MAN2A1, KICS2, RNF32, ZNF608, GABRG2, AGK, PEPD, DTWD1, RITA1,
CNOT6L, NANOS2, TMEM26, MSTO1, DST, ZNF281, SERINC1, KRT73, NPC2, SETD5, INIP, OR5BS1, MAGEA12, KDM3A, CNR2, SCUBE1, SSBP1, RPL39L, NNMT, ETNK1, IRF4, BMP10, ITLN1, PIK3C2B, ZKSCAN7,
TGFBR2, LRRTM1, ALKBH3, CBX4, TRAF7, PRIM2, DNAJC2, DLG3, NR1H2, SLC35B2, GJD3, GLRX3, STAT6, ITIH4, GDF15, BAZ2A, SPACA1, TGM3, SLC52A3, TEX30, PJA2, ANKRD7, DNAJC25-GNG10, CLEC5A, BCAS1,
ATRAID, UCHL3, RPUSD2, KLRB1, C9orf43, FBXO39, PFKFB4, DOK4, HCFC2, OR2V2, NCK1, WWC3, PRSS48, PLEKHO1, ZC3HAV1L, EIF4EBP2, IQCB1, GPR141, TMEM117, UCP3, SAMD4B, JAZF1, CKAP5, DNPEP, TBC1D20,
C3orf70, ANKRD24, DHTKD1, MAPK15, TEX47, ZNF599, RFC4, AGO2, ZNF860, PDCD11, CHST7, IFITM10, SEL1L, KEL, ATP6V0E1, SDC3, ERAP2, CMTR1, POLI, LMAN2L, UPF3B, CERCAM, GSAP, COX5A, PLVAP,
EEIG2, CDC45, LOC440313, OTULINL, SH2D6, CDC123, DNASE1L1, NAV1, IL2RG, LCTL, TRAJ31, FXYD5, MCM9, IL20, NIPSNAP1, PLAAT4, FITM2, LPAR3, LTC4S, C12orf56, HBP1, KIRREL3, IKZF4, OR6B2, PC,
PLCL2, UXS1, VASH1, SUCLG2, BDKRB2, TRAIP, LTBP4, MYL12B, PPARG, FKBP1B, TCF12, ANGPTL2, BICDL1, CD37, CENPU, MPDZ, DCPS, AKR1A1, CDC26, PTDSS2, KCNIP4, PIGG, XPA, LMF1, CLEC2D,
ARIH2OS, ZNF35, TMEM186, LILRA6, ELAVL1, STX12, CKAP2L, C19orf73, ADH5, WDR6, RCOR3, C14orf132, SEPTIN11, TRIM69, LNX2, ZFR2, SINHCAF, SHFL, PAEP, PRPF39, ELMOD2, RARS2, SLC6A16, DENND10, VPS13B,
CISD3, PROM2, C11orf24, GCGR, EVI2A, POLR3H, ESRRA, GOLGB1, BLTP3A, UBXN2A, DCAF17, TPRX1, MYT1, RAET1G, PCGF3, CCDC40, ID1, PRSS42P, ADCY7, MRE11, JADE3, RBP2, ZNF217, IFFO2, WDR43,
SUPV3L1, ZNF530, NDUFB1, LOXL2, NECTIN4, B9D2, TECPR1, CTPS2, DIMT1, NSD1, MS4A1, RDH14, NIFK, ZMPSTE24, ARL4A, MUL1, NDE1, AMOT, TMCO6, RABGAP1L, USO1, FCRL6, ARIH2, SSR4, MRPS5,
ACD, CREM, LAMC1, ARID3C, PENK, KPTN, MSX1, CPZ, ICE2, SLC25A31, FGFR4, KLHL24, TSPYL2, TEX12, SMIM9, C9orf72, PCNX4, FBXO17, ARL14EP, VNN3P, KRTDAP, OSM, GBP6, CHD1L, AAGAB,
PSD, AVPR1A, AK9, MLKL, PANX3, NDFIP1, SMARCAL1, IFI16, SLC9D1, DYNLT2, TIMP3, PCSK5, PDK2, GAA, EFHB, FAM13B, PLA2G3, ATP13A4, PPP3CC, PVRIG, TBCK, MROH5, DDX27, HSPA12A, GLI1,
LHFPL7, TENT4B, SMLR1, TUFM, RNF152, VWF, IMPG1, PKNOX2, POMT2, FANK1, METAP1D, TNMD, DERPC, MTFP1, SPINK7, STBD1, PTPRJ, KIFC3, KHSRP, FYB1, IL6, PGBD3, ZSCAN22, TMEM182, BRD9,
MPHOSPH8, CKB, DNAI3, SLC25A42, RABEP2, GRSF1, DNLZ, ATP6V0C, C1orf21, DCTD, FAM86C1P, MYCL, TLCD4, GALNT2, SF3B1, KCTD16, ACCS, ATF7IP, PIK3AP1, ATIC, C1GALT1C1, SLC22A17, ZNF174, CPLX3, METRN,
RSPRY1, CNKSR1, UQCRHL, HAPLN4, GADL1, KIZ, ZCCHC8, FBL, ADGRD2, NUPR1, SETMAR, CMPK2, RNF13, RHOQ, XRN1, EMC6, SLC15A5, GLMN, SURF4, ADGRE2, MROH6, TRPS1, MED4, ZNF233, SUMO1,
STXBP6, DCAF10, GIMAP8, AKIP1, LBHD1, GAS1, EID2B, CHGB, NDUFS1, B3GAT1, KRTAP10-8, GLOD5, AQP8, HPSE, ZFAND2B, MED13L, R3HDM1, ELOVL7, SCGB2A1, KMT2E, ZSCAN10, TBX20, SMIM11, EIF4A3, MB21D2,
CHST6, TMEM63B, CENPP, VSIG8, CRIPAK, GLP1R, CLEC7A, ANKRD36C, HRH3, GRIN2A, PLP1, PPP1CB, SLC41A3, ABCA7, TXNRD3, ARPIN-AP3S2, KANK4, GINS3, ADAM22, CAMK2B, IL17RD, LGALS9, CDIP1, NDN, DPH7,
IFT20, RAB17, MYRIP, RIPPLY3, WNT1, C22orf42, INPP5A, PNCK, CFAP184, BST2, VAMP1, NR2F6, L2HGDH, PAFAH1B2, DCAF16, CCDC194, TFDP2, BLM, ZNF879, CIRSR, OSCAR, ROCK2, WDR86, TMEM158, PIGK,
SYTL1, TPGS1, FOXJ3, KCNG4, MRPL17, CHMP4B, IVNS1ABP, ZNF490, SHISA8, ZNF502, C5orf15, FAM89B, CD274, ASB18, SURF1, FAM120B, GJA5, NODAL, TAF12, FDFT1, RIGI, HSPA1L, SRSF10, TTC34, JPT2,
ARID1B, PSAT1, ZYG11A, BGN, PPIH, SLC17A5, SH2D7, AP3S1, TMEM235, SCAMP2, PELP1, MTBP, MDGA2, SMIM11B, MRGPRX3, ZNF584, CBLL1, DHRS7, EVA1C, CDC42EP1, CCL24, RHOT1, ABCA6, S100B, CRY2,
INPP4A, LPCAT3, SYT1, BLTP1, PGF, HADH, ARAF, UBE2D1, OLA1, FUNDC2, TRIM16L, ZNF222, NPM2, LRRK2, COX6A1, ZNF124, EMILIN2, LRP4, IPO13, TRAV9-2, TNK2, SWAP70, TRAV34, SEMA3B, MRNIP,
TUBGCP6, PARD3, MEIOB, PAQR8, MYL5, DNAJC5G, ZFYVE27, SGIP1, SEMA6B, TOMM20L, ZPBP2, PCDHGA10, UBE2D3, KIAA1586, SPATA32, METTL8, MRPS7, SCAF4, HLTF, FRMD4A, RIMOC1, AGRP, FAM170B, CYP4B1, CTSA,
KRIT1, RAP1GDS1, IPCEF1, PCDHA7, SNX21, TLR1, SLC36A3, UBD, ZNF746, GFY, APOBEC3F, GATM, HELZ, HYLS1, AHSA1, MAGI3, HDAC6, ASMTL, TMOD4, MAEA, GBP1, SDAD1, CDC25C, DNAJC28, F2,
ZNF367, RNF207, LSM4, TSPAN14, USP50, CHMP3, SLCO6A1, EXT2, EPSTI1, ZFX, ZFP91-CNTF, USP1, SMCO4, MCAT, KLHL2, CHRNG, PAXX, DDIAS, RPGRIP1L, PRPF8, NCKAP5L, PHF21A, TMEM120B, BMP2, RFTN1,
HARS1, MTMR1, CCDC63, PDE7B, C8orf33, RAP1B, PBLD, FREM1, RBM12, TMEM14C, MICAL2, CRTAP, EVI5, PLEKHA7, GATA5, TMEM80, COQ8B, UPF1, FBXO45, TJP3, GLI4, CUL9, IGSF22, EPHB6, R3HDM4,
RRN3, SEC31B, ZC3HC1, SEC14L6, PLG, RMND5A, PACSIN3, BBS2, ZC3H11D, ZDHHC21, DHRS12, PILRB, CDKL4, RABAC1, H2BC14, IDO2, ZNF343, BLVRA, NR2C1, CEACAM16, IGHMBP2, BCL2L2, EEF2, FGF21, CAMK1D,
SLC7A7, PMF1, ATF7IP2, IFT54, LGALS3, IFNA6, MYOM3, CCZ1, PITX3, FXYD7, OR6Y1, PNPLA7, TMCC2, NADK, FAM186A, FHOD3, RNF168, ATP5PO, CYP11A1, PPFIBP1, C1orf185, TLDC2, AGPAT5, MLF1, HOXD8,
CYP24A1, MT-ND4L, C22orf39, KIAA0753, CLDN22, PIK3R6, DYNLT5, DNASE1L3, MLH1, CCT2, RASA4, NEIL3, ANKRD37, METTL9, CCDC70, TRAJ11, TRAJ53, LAPTM4B, VPS39, TDRD3, RASAL1, TRMT10B, FMR1, GCDH, SKIL,
BCL2L15, ZFP28, BCAS4, RGS3, ZAR1L, TBC1D29P, PAX9, AMPD2, PYGM, BHLHE22, USP51, QRICH1, CSTB, SLC16A8, RCN1, SLC7A6OS, GNB3, PURB, PKMYT1, EMX1, CTPS1, HYOU1, FBXO4, TUBGCP5, UBE2S,
APBA2, ACAA2, ABHD17B, CYB561D2, UPB1, SLPI, L3MBTL1, PEX19, ZNF570, GID4, C10orf105, TRAJ30, TNFRSF10D, SEPTIN2, THTPA, CHSY3, PBX1, SPTBN1, CHCHD4, MRPL32, OR13G1, MFSD12, CAMSAP2, ADD2, IGKV2-30,
SCARF2, WNK2, ZNF419, PCLO, SAMD10, NWD2, TC2N, IGLV8-61, LPP, CTXN3, GCLC, IL12RB2, PCOLCE2, PACSIN2, GATD3B, TMEM101, NTHL1, UBE2L5, CHKA, AIFM1, GNAQ, USP17L24, CEP170, RBM6, PTCRA,
SEMA7A, CLEC3B, UQCRQ, SFRP4, DLL4, IL17RB, ZNF205, BRD7, AKAP11, MEF2C, XKR6, QSOX1, TMEM105, THNSL2, TACC2, GAR1, CCDC125, OR6J1, EP400, BAD, SYNPO, CUL5, MAST4, FBXO44, REEP1,
YTHDF3, RMDN1, TNNI3K, TM6SF1, TPX2, LGALS2, MAT2B, TSSK6, CFTR, TMA16, PTK2B, SSNA1, MED27, FBXO47, HPS3, HINFP, APBB1IP, CTIF, RBP4, NOTCH1, TBC1D19, HACD3, CC2D1B, FKBP15, RASSF5,
RAP1A, FAS, ACAD11, GOT2, CMAS, PHYHIP, EHBP1L1, MLST8, CEP57, OSBPL11, GARS1, ANKRD1, BTG3, PRR16, SMIM10L2B, MRPL34, SLC46A2, XKR8, PRSS41, RSL1D1, ZNF436, TMF1, INTS2, RPN1, SLC24A4,
IFT56, CYSLTR2, SIRT7, COL13A1, CDH17, ATP8A1, GOLGA8A, SELL, PAAT, POLM, EPHA3, DHRS1, TRIM56, SV2C, SLC48A1, PYCR1, IL1RAP, WBP11, FRMPD2, BPHL, MITF, HIF1AN, CA12, BRAT1, LDB1,
CLEC12B, DENND4C, LETM1, RUFY2, RP1, CDKN2C, HTR3D, BMP7, SCHIP1, PSMB6, NEK9, MTX2, TREX2, PLEKHG3, STUB1, TGS1, KLHL33, SETX, PRKCSH, LZIC, MRPL4, ANKRD40, SELENOO, AOAH, GINS4,
DMGDH, PON1, TAF6L, TOR2A, NOP16, GTF2B, SDK1, ZNF107, ACVRL1, SOD3, MDH1B, CCDC38, AHCYL2, KRTAP9-3, ROM1, SLC22A1, PMCH, PLCH2, THAP8, RABL2B, EXOC6, MAP1LC3C, PRKAR2A, MPI, PM20D1,
ZNF460, TARM1, HUNK, STIL, C1RL, GNAL, MAN2C1, ZNF263, RPL22, SON, PARP9, OR2G6, RIPK3, CNGB1, TRAJ27, PRSS35, EEF2KMT, SFSWAP, FAHD1, GRHL1, SMS, UBALD1, ZNF701, VPS25, CHPF,
TTR, ERMAP, TDRD5, SPATA12, PLD1, BCAT1, AQP6, ZC3H8, COX7A2, CHRAC1, RUBCNL, DEMA1, TRBV6-7, PMFBP1, INPP5D, SPSB2, PRDM8, MTG2, MARCHF1, NACA, HDHD2, LRRC56, TANC1, BDKRB1, CDC34,
TAS2R14, NT5C3B, FAT4, FCAR, STK31, EFCAB7, LAP3, B4GALT5, HELT, PBDC1, APBB3, SLC27A1, PAMR1, GPATCH2L, SMG9, CRYL1, STIM1, GPR65, CXCL11, YEATS4, NAP1L2, NFXL1, GORASP2, COG8, ZBBX,
FHIP2B, OCLN, ENTPD8, LAMC3, FBXO34, TET1, LYZ, INPP5B, PREX2, C2orf80, PIPOX, ING1, DMBT1, NEK8, PATL2, MT1A, RAB3GAP2, TSC22D4, SHC2, CCDC14, TPD52, HEBP1, TMEM67, TMEM198, MAPRE3,
SNX13, PCCA, SLC35F6, FANCE, GFAP, DNAAF4, PLAU, MS4A6A, ATG9B, DCLK3, CCDC102A, KYAT1, TNRC6B, MYO1A, ZNF552, SAPCD2, TNRC6C, SGCA, CEP295, NACC1, HJURP, TRAF3, CIAO2A, CHERP, STARD8,
ZNF497, PTP4A2, AKR1D1, CD200, FAHD2B, CSPG4, PRL, CEP95, PLXNB2, CD300LD, EPB41L1, ZCCHC24, KCNMB2, SLC17A8, HSPA8, MOCS2, TMEM165, GRK4, SACK1B, TRIM24, SKAP2, NABP2, SLC25A35, NTPCR, SNRPC,
NOX1, CFAP161, LRRC74B, CPB1, ZC3H7A, ZNF862, PIBF1, ADAP2, GASK1A, DMAC1, AIG1, SPTLC3, SPAG9, PRR5, HMGA1, HTD2, TRAF1, ZNF234, OR51T1, SRSF4, MYPN, ORAI2, CISH, AP1S2, MYC,
CACNA1H, TRMT112, NPPA, SCGB2B2, TSPAN1, GRM4, SLC75A1, PLAGL2, RPS12, BNIP2, UNC80, VLDLR, LEKR1, GPR20, CSNK2A2, SOX21, MITD1, GULP1, TNFRSF13B, MRPL21, CSRP1, GSTP1, AK2, HNRNPLL, CYTH2,
CHAC1, RBM25, COX15, CARS1, OR52W1, TIGD5, KIR2DL4, SYT3, AZIN1, CXXC1, OXER1, FAM168B, CATSPERT, DOCK3, WEE2, PTPN9, CUL7, CBX8, RNF122, RHEBL1, DNAJC14, ACOT9, SRRM5, WDR97, ALKBH7,
GPLD1, TRIM67, FOXL1, TRAJ28, DUSP3, RAB2A, ACKR4, DZIP1, POLR3F, GMPS, KLF2, RUNDC1, KLHL29, CR1, TMEM40, CDIPT, TRMT11, IRX3, BCL2, ERH, TBL1X, TMEM54, UGT3A2, SLC2A4, SLC4A3,
METTL16, SLC6A5, B9D1, PKD1, FOXD1, SPACDR, PCDHGB1, AMIGO2, ZNF788P, COX4I2, PDXK, HPCAL1, C3orf86P, KCTD1, CAMK2G, IL11, STOML2, CRIP2, MAN2B1, PRSS16, P2RY8, ZNF660, CCR9, ADISSP, ITGB1BP2,
CCDC8, IL21R, ACP7, MTUS2, ALDH1L2, ZNF182, MCM10, TRAM1L1, PTER, ATP2B3, SERF2, TMED9, CSN2, SRPX, SMC2, CPT1B, SUPT16H, THAP9, PTPDC1, NMNAT3, PRCP, ZSCAN31, MAP3K2, TMIGD3, NCAPD2,
TBX19, WFDC10A, OPTN, ZNF620, USP14, CHODL, NECTIN3, PRTFDC1, GPR75, ZYG11B, TSC22D2, SMR3A, RANBP1, ST6GAL1, STRIP1, ENHO, SPIN3, IQGAP1, SCCPDH, GPR180, CLASP2, HSD11B2, LIN9, CFDP1, TOR1AIP1,
HOXB9, BMI1, FRRS1, LRRC8E, CROT, MEIG1, CDIN1, SYNGAP1, ABRAXAS1, P4HA1, TNKS2, COL18A1, RPS29, ZBTB46, FCRL1, NOD1, GYS1, ENPP5, CD5, HLX, HOMER1, DDX11, YIPF5, POU2F3, UBE2E2,
DCAF5, CTNNA1, PBRM1, HOXA10, CAPN14, SLC22A5, LRRC74A, OVCA2, NME5, DDX42, MYPOP, SLC25A32, CARD8, ENDOU, SOWAHB, STAT5B, MSL1, TEDC2, ZMIZ1, PPIL6, CCDC150, ATP5PD, E2F6, FRAT2, IFT70B,
MMP20, HARBI1, PIK3C3, RGMA, ELAPOR2, ZNF585B, TGFBRAP1, TEX10, MADD, KATNBL1, BPIFB4, RAB32, TPBGL, LRP1B, CYC1, LRATD2, KCNJ5, EFTUD2, KLHDC4, GBP7, TMEM127, C3orf85, ANKRD13D, MBOAT4, ZBED4,
OPRL1, MCOLN1, BGLAP, FAM153B, FILIP1L, MAF, VAPB, RCBTB2, PDE6G, S100G, ACBD7, CSF3, GNPTAB, CALR3, EDIL3, EYA3, RNH1, RPL30, CCDC59, CIP2A, CTSH, DNAJC17, FANCI, PSMD11, RSPO2,
FSD2, DNPH1, SSH3, AGPAT4, ZNF230, PPM1A, CCDC196, SLC10A1, PLA2G4D, PDIA6, OR10J3, ZFYVE28, MLH3, CDH9, BBC3, ASB16, FAM180A, ATP6V1G2, CNN1, NTF4, TMEM150A, HLA-DMA, TRAPPC4, BAIAP2L1, FKBP1A,
FOXF2, ZNF672, DNMT3B, STING1, DKK3, G6PD, SPAG8, FAM182B, MRPS24, SYTL3, PNMA2, IGHV3-48, BICC1, CCDC74B, ARHGAP1, CD1E, ZMYND8, TRAV8-6, RTL9, FKBP4, RNF43, CNN2, CD164, NT5C3A, CYB561A3,
SYT12, CDKN1A, SH2B3, CA11, NECAP2, RIMS3, NAA50, RAB3C, DZIP1L, CFAP141, SECISBP2L, KY, F7, KBTBD8, RTN2, CHMP2B, ZNF614, CIAPIN1, RGS7, SRSF11, FBXL4, AMIGO3, TRAPPC6A, RPS8, LRCOL1,
ADAMTS9, KRT10-AS1, BAG6, DENND3, CEACAM7, OASL, ANP32D, A4GALT, NRBP2, ICE1, AK5, SRP68, DSPP, BTRC, SAV1, IGLV3-12, TMEM68, PLCG2, ZNF595, CDKL5, CAMK2A, CDKL2, CD72, ARHGEF2, DYDC1,
KLF8, EXTL3, SRGAP2, HCN2, TAP1, NIPAL4, CCNG1, SCN8A, TRIB2, CCM2L, CCL4L1, TRPC4AP, NETO2, RNFT2, USP18, RRM2B, DTNB, STAM2, KDM4A, DYNLRB2, FCGRT, GPR176, CHRD, SYBU, UMODL1,
ITGB6, NR1D2, NDUFA1, CSTPP1, TRAJ29, MYSM1, MVP, DPY19L4, PMS2, SOX6, HBD, ADAR, EIF4G3, RECK, DOCK1, CYP2R1, SVBP, PIANP, GPR173, TLCD5, TPGS2, RPL7A, CSAG1, LIPT1, TCEANC2,
CAPN3, ASB1, PSMG3, SARAF, SLC6A17, CCNL1, DSCC1, BBS12, ARHGEF19, NDUFA6, SIX1, NFKBIB, ARMCX4, LMBR1L, ZNF365, TRAJ35, LOC400499, PPP1R42, RTN4RL2, ISCA1, ANKDD1A, TRMT1L, CALCOCO2, KCNK7, NKIRAS1,
GAL3ST3, PCDHB2, NELFCD, WFDC9, IRGQ, DCAKD, PCSK4, KASH5, MRPS28, RNF212B, MPPED2, MAPK6, S100A9, ZDBF2, PPP1R18, TLX2, NIPA2, CCDC183, SYS1, AMFR, MAP3K10, TPCN1, FANCF, MLYCD, ABHD14A-ACY1,
KPNA3, EXOC8, BTN3A2, CPLANE2, DCC, RGS13, HNRNPF, RUNX3, MYEF2, SLC2A13, SMARCD3, TTC12, CENPV, CYCS, RIC8A, ABHD15, C6orf62, PDHX, MATN1, GLIS1, PDIA5, HSD3B1, ATG4B, TMCO4, ZNF850,
ZNF667, TBC1D22B, NDST2, MYBPC1, TEX35, TMEM183A, AKR1B1, MORC2, IGLV5-45, TBC1D10B, EBP, POT1, SNX6, BCOR, SLC43A1, ANKRD13A, MICU1, HTRA4, NPR2, SLC25A40, PLEKHH2, NECAB1, NHLRC2, CLDN6, NSRP1,
OOSP1, TNS2, TRAV23DV6, PHOSPHO1, LILRB4, FGF23, ATRN, CHIC2, ARHGEF1, ECE1, ZNF749, BCCIP, RP2, KIAA1191, SH3BP1, LHX6, CHRNA9, FOXF1, HAUS4, ZMYND11, NFRKB, UBXN4, MYO9A, SNX12, LGR6,
SENP3, GRIN2C, STX4, PTPN12, KLHL35, RRAGC, MAP3K9, TIGD1, QTRT2, RAC3, ZBED8L, CLBA1, JAML, KRTAP10-1, WIPF1, ACVR2B, TRIT1, CCDC154, KRABD5, ENTPD4, FUZ, CLDN7, ASPNAT, AQP3, TTLL3,
RAB31, RRAGA, ZNF799, TMEM222, FAM153A, VAV1, CDK15, GPR137, BHLHE41, SSC4D, POM121C, PDF, OSBPL3, LRIF1, BTG1, BRIP1, ASB15, PAQR9, DSE, SFXN1, KCNIP2, CYP20A1, ZNF529, RTCA, PANK1,
PRAC1, DAZAP2, ADD3, CYP27A1, HOXA6, UTP25, EML2, SMOX, TGDS, LHFPL6, GLRX5, EXOSC8, GOLGA8B, PCDHB16, ZNF181, SPATS2, PLAT, ITPK1, GALNT4, PTF1A, AQR, PDPK1, WWP2, PNN, PPIF,
RABGGTB, PCDHGB5, IQCC, CRYM, MBD3, CUTC, TSLP, ATN1, BMP8B, TEX48, HDDC2, MROH8, DXO, CBFB, ORMDL2, LRRC14B, PUS10, CABP4, TNC, LRFN3, FXN, SEC22C, WDR53, LAMB2, GRID1,
DSC3, C2, WDR48, RPP21, PCBP4, MELTF, EDEM1, SOCS5, IL34, ZNF880, CDK1, ANXA4, RABL2A, MERTK, GXYLT2, KL, LIMS1, TOLLIP, SBDS, GTF3C6, FLT3, CACNA1E, UTP14A, COL12A1, MRPL50,
PIGR, SETD6, CEBPA, TBKBP1, ARHGAP4, C14orf119, TSC22D1, H3-3A, ARRB2, DNAJC1, FAM78A, SSPN, AKAP7, CLCA4, DPH6, PRMT5, OGT, BCLAF1, RFESD, AMT, TSLIG3A, CCDC25, ABITRAM, NDUFB11, PLPPR3,
TES, S100A3, TERF1, ZFP41, ATP6V1B1, GRIN2B, SERINC2, RHBDF1, MICAL1, GMFB, SDF2L1, FGF5, KCNG1, LHX8, LMOD1, RASL10A, DAND5, SPARC, ZBTB42, HEXB, FAM240A, FLT3LG, PHC1, FRYL, HOXD1,
CLEC4M, MSH6, THBS3, EXOC4, CXCR4, PCBD1, PAQR4, VPS26C, POR, PLAGL1, WDFY2, STK17A, HPDL, CHCHD6, RAB11FIP3, CCT7, MAP2, INTS15, CHADL, BCKDHA, PAX3, LTBP3, GPAT4, TMEM91, GANC,
TMEM167B, FAM91A1, LY9, NHLRC4, FBXL12, NT5C1B, WDR76, CCDC148, GVQW1, SERPINB8, RPS15, AEBP2, ARMCX3, AGFG1, SLC22A10, FAM76A, COG7, OR52A1, PWP1, APTX, TEX26, RHOC, TDG, ESR1, ATXN7L3,
RAB23, VAT1, PCOLCE, RTN1, PRKCD, MAG, ZBTB24, TIMM23, DDX25, TMEM115, MXRA8, CCR6, ZNF75A, KRT13, ATPSCKMT, PSTK, GLCCI1, PPM1E, NIBAN3, CRIM1, AWAT1, SLC25A17, PINLYP, VEGFB, TXNDC9,
PHETA1, FLCN, SLC5A3, LIX1L, CA14, FEZ2, SERPINH1, TRIM32, DCHS2, LINS1, ADCK1, PMPCB, CT45A1, NUAK2, TOE1, PRSS8, FZD8, HNRNPA2B1, SMARCA2, EXOSC7, SARDH, B3GNT6, MT-CO2, GPHRB, MECR,
SPRYD7, GNAI1, STON2, C12orf76, ATF7, USP8, MBD5, BNIP3L, CFAP58, GIN1, MCM6, TSSK4, C11orf98, ILDR2, RAB37, MGP, ASAH2B, LGI4, NOCT, ZNF852, C4orf17, SMAD4, RHOBTB3, ELAVL3, VWA7,
ZNF829, TIMM22, AEN, IGSF8, TM2D3, CNTN1, ATP5MC2, ENGASE, YAE1, RANBP2, LARP1, FZD6, NAA15, RAB5C, MAGOHB, LANCL3, SLC9B2, ZNF100, SCN11A, MRPS11, RIPOR2, GUK1, ZXDC, DNAJC30, NBPF11,
PCDH20, TLR2, NAA38, TNIP2, PDZD7, DPYSL4, CDCA8, SPN, TSPEAR, TMEM259, LCN15, HINT3, TTC23, CRELD2, ATP10A, CCDC28A, RAB40B, NUTM1, B3GNT7, CDK12, CNTRL, NDUFAF8, THEM6, PIP4K2A, SMIM26,
LIPG, TACC1, LRP5L, PLP2, PHF1, BTBD16, LCE6A, MAP3K19, PIGP, GYG2, RABEPK, CDC23, GRINA, ARSA, DNAH3, PROSER3, KIF5A, RRM1, P4HA3, PTPN1, PIMREG, ACTN4, ETS1, KNOP1, SERPINE1,
KIF20B, LAT2, IL16, POLE, TKTL1, RGS4, ATP12A, ZNF839, GRIK3, FRMD3, DUSP11, KLC1, GSR, URM1, APOD, TRAJ41, FOXP1, PCDHB5, TM9SF4, SLC4A7, MYCT1, ELOA3DP, CLEC9A, FDPS, BSND,
MARS1, STAU2
